Organism: Candida albicans SC5314
Source: Gene Ontology annotations
Aspect: biological process
Evidence codes: IBA biological aspect of ancestor

Genes annotated directly (1):
- SEC6: involved in, IBA

GO term: exocyst localization
Any process in which an exocyst is transported to, or maintained in, a specific location. An exocyst is a protein complex peripherally associated with the plasma membrane that determines where vesicles dock and fuse.
Identifier: GO:0051601
Synonyms: establishment and maintenance of exocyst localization; exocyst localisation
Parent terms: is a protein-containing complex localization
